Curated Gene Ontology annotations of one organism
Evidence codes: EXP inferred from experiment

extracellular region (cellular component, GO:0005576)
- P0DTU2 (Rhinophrynin-33): located in, EXP PMID:28951157

Organism: Rhinophrynus dorsalis
